Retrograde neurotrophin signalling
Homo sapiens, Harmonizome dataset Reactome Pathways 2024

Link: https://reactome.org/PathwayBrowser/#/R-HSA-177504
Set type: pathway
Association: protein-pathway associations from curated pathways
Measurement: association by literature curation

Genes (14):
AP2A1 AP2A2 AP2B1 AP2M1 AP2S1 CLTA CLTC DNAL4 DNM1 DNM2 DNM3 NGF NTRK1 SH3GL2
